Organism: Danio rerio
Source: Gene Ontology annotations
Aspect: molecular function
Evidence codes: IBA biological aspect of ancestor; IEA electronic annotation

Genes annotated directly (4):
- itpr1b: enables, IEA
- itpr1a: enables, IEA
- itpr2: enables, IEA; IBA
- itpr3: enables, IEA

Genes annotated directly: enables, IBA (5):
trpc4b trpc5a trpc6b trpc2a trpc3

GO term: inositol 1,4,5 trisphosphate binding
Binding to inositol 1,4,5 trisphosphate.
Identifier: GO:0070679
Synonyms: InsP3 binding; IP3 binding
Parent terms: is a anion binding; is a alcohol binding
